Organism: Homo sapiens
Source: miEAA, GO Annotations indirect mature

microRNAs (440):
hsa-miR-106a-3p, hsa-miR-1250-5p, hsa-let-7b-5p, hsa-miR-1279, hsa-miR-1292-5p, hsa-miR-4700-5p, hsa-miR-301b-3p, hsa-miR-92a-3p, hsa-miR-4755-3p, hsa-miR-1226-3p, hsa-miR-4435, hsa-miR-5688, hsa-miR-6823-5p, hsa-miR-5586-3p, hsa-miR-6733-5p, hsa-miR-4729, hsa-miR-4795-3p, hsa-miR-6499-3p, hsa-miR-193b-3p, hsa-miR-548z, hsa-miR-301a-3p, hsa-miR-6815-5p, hsa-miR-1233-3p, hsa-miR-212-3p, hsa-miR-100-5p,
hsa-miR-4436b-5p, hsa-miR-6074, hsa-miR-34a-5p, hsa-miR-26b-5p, hsa-miR-3674, hsa-miR-548aq-3p, hsa-miR-204-5p, hsa-miR-4796-3p, hsa-miR-192-3p, hsa-miR-377-3p, hsa-miR-31-5p, hsa-miR-10a-5p, hsa-miR-484, hsa-miR-3692-3p, hsa-miR-6795-3p, hsa-miR-4646-3p, hsa-miR-92a-2-5p, hsa-miR-374a-5p, hsa-miR-6731-5p, hsa-miR-3652, hsa-miR-1296-5p, hsa-miR-4295, hsa-miR-6757-5p, hsa-miR-369-3p, hsa-miR-6780b-5p,
hsa-miR-6822-5p, hsa-miR-328-3p, hsa-miR-33a-5p, hsa-miR-432-5p, hsa-miR-652-3p, hsa-miR-192-5p, hsa-miR-5001-5p, hsa-miR-143-3p, hsa-miR-3622a-5p, hsa-miR-520d-5p, hsa-miR-8085, hsa-miR-940, hsa-miR-4465, hsa-miR-542-3p, hsa-miR-361-5p, hsa-miR-497-5p, hsa-miR-6873-3p, hsa-miR-125b-5p, hsa-miR-3609, hsa-miR-329-3p, hsa-miR-548ah-5p, hsa-miR-6720-5p, hsa-miR-137-3p, hsa-miR-335-5p, hsa-miR-4421,
hsa-miR-4797-5p, hsa-miR-1262, hsa-miR-6835-3p, hsa-miR-4644, hsa-miR-548h-3p, hsa-miR-4446-5p, hsa-miR-32-3p, hsa-miR-6739-5p, hsa-miR-4770, hsa-miR-20a-5p, hsa-miR-6768-5p, hsa-miR-3162-5p, hsa-miR-181a-5p, hsa-miR-25-3p, hsa-miR-3685, hsa-miR-326, hsa-miR-185-3p, hsa-miR-4778-3p, hsa-miR-449b-5p, hsa-miR-5088-3p, hsa-miR-580-3p, hsa-miR-296-3p, hsa-miR-3689d, hsa-miR-3666, hsa-miR-183-5p,
hsa-miR-607, hsa-miR-448, hsa-miR-4701-3p, hsa-miR-339-5p, hsa-miR-552-3p, hsa-miR-1179, hsa-miR-6086, hsa-miR-7111-5p, hsa-miR-6736-5p, hsa-miR-595, hsa-miR-331-3p, hsa-miR-548d-3p, hsa-miR-4481, hsa-miR-6851-5p, hsa-miR-6801-3p, hsa-miR-6810-3p, hsa-miR-32-5p, hsa-miR-6868-3p, hsa-miR-4708-5p, hsa-miR-132-3p, hsa-miR-4525, hsa-miR-4716-5p, hsa-miR-766-3p, hsa-miR-637, hsa-miR-155-5p,
hsa-miR-3153, hsa-miR-4745-5p, hsa-miR-744-5p, hsa-miR-4524a-5p, hsa-miR-6786-3p, hsa-miR-181a-2-3p, hsa-miR-6509-5p, hsa-miR-449a, hsa-miR-5699-3p, hsa-miR-106b-5p, hsa-miR-6818-5p, hsa-miR-579-3p, hsa-miR-6807-5p, hsa-miR-8068, hsa-miR-802, hsa-miR-423-3p, hsa-miR-6750-5p, hsa-miR-6073, hsa-miR-4430, hsa-miR-548aj-3p, hsa-miR-4699-5p, hsa-miR-548bb-3p, hsa-miR-3909, hsa-miR-4793-3p, hsa-miR-3671,
hsa-miR-548x-3p, hsa-miR-181d-5p, hsa-miR-548p, hsa-miR-942-5p, hsa-miR-138-5p, hsa-miR-1263, hsa-miR-4648, hsa-miR-4307, hsa-miR-5193, hsa-miR-15a-5p, hsa-miR-7977, hsa-miR-877-3p, hsa-miR-4755-5p, hsa-miR-378a-5p, hsa-miR-4283, hsa-miR-6735-3p, hsa-miR-6875-3p, hsa-miR-133a-5p, hsa-miR-623, hsa-miR-4498, hsa-miR-205-3p, hsa-miR-127-5p, hsa-miR-324-5p, hsa-miR-545-3p, hsa-miR-376a-5p,
hsa-miR-146a-5p, hsa-miR-92b-3p, hsa-miR-5011-5p, hsa-miR-3649, hsa-miR-524-5p, hsa-miR-30c-5p, hsa-miR-548j-3p, hsa-miR-3163, hsa-miR-6838-5p, hsa-miR-4668-5p, hsa-miR-181b-5p, hsa-miR-3182, hsa-miR-130b-3p, hsa-miR-5186, hsa-miR-4492, hsa-miR-1275, hsa-miR-4286, hsa-miR-548ac, hsa-miR-5003-5p, hsa-miR-8081, hsa-miR-548e-5p, hsa-miR-4693-3p, hsa-miR-4768-5p, hsa-miR-1225-3p, hsa-miR-6817-3p,
hsa-miR-6832-5p, hsa-miR-4424, hsa-miR-5010-3p, hsa-miR-519a-3p, hsa-miR-548am-3p, hsa-miR-93-3p, hsa-miR-3613-3p, hsa-miR-185-5p, hsa-miR-6511a-5p, hsa-miR-5006-3p, hsa-miR-142-5p, hsa-miR-618, hsa-miR-567, hsa-miR-3160-5p, hsa-miR-7-5p, hsa-miR-3160-3p, hsa-miR-589-3p, hsa-miR-98-5p, hsa-miR-4723-5p, hsa-miR-6776-5p, hsa-miR-4528, hsa-miR-2355-3p, hsa-miR-30c-1-3p, hsa-miR-3667-3p, hsa-miR-503-5p,
hsa-miR-340-5p, hsa-miR-4262, hsa-miR-146b-5p, hsa-miR-6088, hsa-miR-5697, hsa-miR-223-5p, hsa-miR-4667-5p, hsa-miR-3612, hsa-miR-338-5p, hsa-miR-7-2-3p, hsa-miR-30d-5p, hsa-miR-6845-3p, hsa-miR-526b-3p, hsa-miR-1911-3p, hsa-miR-3064-3p, hsa-miR-5692b, hsa-miR-4781-3p, hsa-miR-6833-3p, hsa-miR-5588-3p, hsa-miR-18a-5p, hsa-miR-324-3p, hsa-miR-3124-3p, hsa-miR-625-5p, hsa-miR-4709-5p, hsa-miR-494-3p,
hsa-miR-664a-3p, hsa-miR-603, hsa-miR-22-3p, hsa-miR-4665-5p, hsa-miR-4256, hsa-miR-675-3p, hsa-miR-590-3p, hsa-miR-661, hsa-miR-320a-3p, hsa-miR-1276, hsa-miR-142-3p, hsa-miR-421, hsa-miR-3149, hsa-miR-4496, hsa-miR-195-3p, hsa-miR-18a-3p, hsa-miR-423-5p, hsa-miR-384, hsa-miR-106a-5p, hsa-miR-4746-3p, hsa-miR-5698, hsa-miR-548c-3p, hsa-miR-411-5p, hsa-miR-2467-3p, hsa-miR-330-5p,
hsa-miR-3155a, hsa-miR-7-1-3p, hsa-miR-625-3p, hsa-miR-3187-3p, hsa-miR-4255, hsa-miR-4282, hsa-miR-374a-3p, hsa-miR-5586-5p, hsa-miR-4696, hsa-miR-6515-5p, hsa-miR-362-3p, hsa-miR-1277-5p, hsa-miR-7155-5p, hsa-miR-196a-5p, hsa-miR-519d-3p, hsa-miR-27a-3p, hsa-miR-377-5p, hsa-miR-5580-3p, hsa-miR-5692c, hsa-miR-5696, hsa-miR-6788-3p, hsa-miR-4725-3p, hsa-miR-1281, hsa-miR-488-5p, hsa-miR-653-5p,
hsa-miR-491-5p, hsa-miR-378b, hsa-miR-181c-5p, hsa-miR-6512-3p, hsa-miR-664b-3p, hsa-miR-151a-5p, hsa-miR-3924, hsa-miR-147a, hsa-miR-196a-3p, hsa-miR-6849-3p, hsa-miR-4443, hsa-miR-759, hsa-miR-4489, hsa-miR-124-3p, hsa-miR-588, hsa-miR-6734-3p, hsa-miR-6826-3p, hsa-miR-4701-5p, hsa-miR-30c-2-3p, hsa-miR-6809-3p, hsa-miR-1914-5p, hsa-miR-6878-5p, hsa-miR-130a-3p, hsa-miR-130b-5p, hsa-miR-2115-3p,
hsa-miR-17-5p, hsa-miR-425-3p, hsa-miR-7853-5p, hsa-miR-93-5p, hsa-miR-5582-5p, hsa-miR-593-5p, hsa-miR-99a-5p, hsa-miR-211-5p, hsa-miR-6865-5p, hsa-miR-6806-3p, hsa-miR-1237-3p, hsa-miR-4668-3p, hsa-miR-374b-5p, hsa-miR-3130-3p, hsa-miR-660-3p, hsa-miR-4725-5p, hsa-miR-126-5p, hsa-miR-4682, hsa-miR-627-5p, hsa-miR-4524b-3p, hsa-miR-5590-5p, hsa-miR-646, hsa-miR-144-3p, hsa-miR-215-5p, hsa-miR-587,
hsa-miR-221-3p, hsa-miR-2110, hsa-miR-197-3p, hsa-miR-190a-3p, hsa-miR-297, hsa-miR-378a-3p, hsa-miR-4714-3p, hsa-miR-5010-5p, hsa-miR-544a, hsa-miR-570-3p, hsa-miR-1910-3p, hsa-miR-3941, hsa-miR-4524b-5p, hsa-miR-877-5p, hsa-miR-23b-3p, hsa-miR-762, hsa-miR-548s, hsa-miR-105-5p, hsa-miR-6742-3p, hsa-miR-125a-5p, hsa-miR-519b-3p, hsa-miR-455-3p, hsa-miR-6131, hsa-miR-3926, hsa-miR-10b-5p,
hsa-miR-6870-5p, hsa-miR-505-3p, hsa-miR-4652-3p, hsa-miR-5089-3p, hsa-miR-205-5p, hsa-miR-149-5p, hsa-miR-6871-5p, hsa-miR-548au-3p, hsa-miR-3155b, hsa-miR-155-3p, hsa-miR-6788-5p, hsa-miR-195-5p, hsa-miR-466, hsa-miR-519c-3p, hsa-miR-1297, hsa-miR-6867-5p, hsa-miR-365b-3p, hsa-miR-598-3p, hsa-miR-125b-1-3p, hsa-miR-8089, hsa-miR-96-5p, hsa-miR-7110-3p, hsa-miR-4699-3p, hsa-miR-3148, hsa-miR-496,
hsa-miR-5680, hsa-miR-6077, hsa-miR-424-5p, hsa-miR-4672, hsa-miR-615-3p, hsa-miR-122-5p, hsa-miR-34c-5p, hsa-miR-4524a-3p, hsa-miR-365a-3p, hsa-miR-6509-3p, hsa-miR-4764-5p, hsa-miR-651-3p, hsa-miR-20b-5p, hsa-miR-4433b-5p, hsa-miR-548ah-3p, hsa-miR-16-2-3p, hsa-miR-15b-5p, hsa-miR-655-5p, hsa-miR-381-3p, hsa-miR-33a-3p, hsa-miR-4271, hsa-miR-4272, hsa-miR-16-5p, hsa-miR-26a-5p, hsa-miR-3928-5p,
hsa-miR-511-3p, hsa-miR-6800-3p, hsa-miR-548ae-3p, hsa-miR-182-5p, hsa-miR-454-3p, hsa-miR-6852-3p, hsa-miR-6753-5p, hsa-miR-495-3p, hsa-miR-19b-3p, hsa-miR-5590-3p, hsa-miR-937-5p, hsa-miR-4423-3p, hsa-miR-6507-3p, hsa-miR-8485, hsa-miR-650

microRNA set: cellular response to steroid hormone stimulus (GO:0071383)
